DPP6
Homo sapiens, miEAA, NPInter mature

microRNAs (5):
hsa-miR-200b-3p, hsa-miR-497-3p, hsa-miR-200a-3p, hsa-miR-374a-3p, hsa-miR-330-3p
